Set: Spinal nucleus of the trigeminal, oral part, middle dorsomedial part, ventral zone
Species: Mus musculus
Database: Enrichr library Allen Brain Atlas
Set type: genes expressed above or below the brain average in a brain structure
Resource: http://www.brain-map.org/

Up-regulated or higher (301):
Il17d Nit1 Ulk1 Clptm1l Card9 Cpvl Zfyve9 Adprhl1 Zfp629 Pigz Nrf1 Ankrd16 Lsg1 Per3 Thnsl1 Aoc2 Sowahd LOC101928761 Hbp1 C5ORF47 Kctd10 Fbxo16 Acoxl Cep290 Otop2
Zbbx Gpn1 Brf2 Kcnip1 Cmc1 Hmgxb4 Slc6a4 Paqr4 Zfp212 Fgfr4 Mrps2 Lrig2 Slc38a9 C2cd2 Tmem86b Cdkn2aip Ccr3 Ap1m1 Acsbg1 Mtf2 P2ry2 Cops9 Adamtsl3 Tekt5 Lipa
CST9L Snrnp25 Hapln1 Birc3 Bpifc Hccs Ints2 Casp9 Hdx Zmym1 Kcnq4 Eif1ad Itga3 Glrx Sdf2 Chat Gsr Tmem132c Saxo6 Syt3 Rab38 Mrpl37 Litaf Taf6l Itgb1bp2
C11ORF49 Slc9a8 Mrm1 Mms22l B3galt5 Bahcc1 Bnc2 Khk Ggh Cgnl1 C19ORF24 Mrap2 Plcd4 Samd4 Ugt2a3 Dctd Smyd4 Dcaf10 Atp1a4 Adamts1 Zfp654 Rnase11 Pex14 Zmat1 Rnaseh2a
Gsc Atp6v1b1 Phospho1 Eif5 Kank4 Tent5d Rpp14 Vash2 Laptm5 Evi2a Pstpip2 Pstk Lrrtm2 Blvra Naalad2 Gen1 Tgfbrap1 Kcnj14 Gpaa1 Xpo4 ZNF502 Nfe2l3 Pigh C6ORF47 Rnase6
Zc3hc1 Traf3ip3 Faf1 Cited1 Tmem207 Megf11 Mtap Taf4b C9ORF50 Erbin P2rx6 Serpine1 Gemin7 Sox9 Terf2ip Sstr5 Esyt1 Scrt1 Pwwp3a C4ORF47 Klf8 Galk2 Itgb3bp Utp6 Calhm4
Pms2 Csad C2cd3 Baz2b Reep4 Gata3 Arfgef2 Pld1 N4bp2 Lman2 C1ORF112 Pfn3 Dok7 Tmem245 Best2 S1pr2 Fscn2 Spr Ppig Pcdhgb5 Hscb Adcy4 Hgsnat Wdr72 Nup54
Ptger4 Nek4 Cwf19l2 Sema3d Cblc C5ar1 Iqcf5 Glud1 Mthfd1l Rabl2 Prps2 Tns4 Prcp Vsnl1 Rftn2 Phox2b Med20 Tal2 Rbak Kazald1 Ascl2 Dok4 Cd109 Zcwpw2 Paqr5
Fbln7 Trabd Tlr7 Gp6 Tmem213 Mrpl47 Med4 Slc39a11 Ube2v2 Wdr59 Mafb Fnta Eps8l1 Tmem216 Ppl Pemt Pax8 Tti2 Abcc10 Gjb5 Kcnj13 Plpp4 Epc2 Brs3 Hspb2
Itga2 Fbxo40 Eif5a2 Zfp511 Slc22a8 M6pr Rhbdd3 Dcp2 Mrps12 Mrpl46 Nol9 S100a3 Myadml2 Elmod3 Bsnd Sun5 Cpm Ndufs6 Nr1i3 Orai3 Rrp36 Jmy Zc3h12c Fam120b Ufm1
Eaf1 Bcl7b Sigmar1 Sanbr Poc5 Fermt3 Actbl2 Cryba2 Thbs2 Rhobtb1 Zzz3 Hsdl1 Tsks Trpm2 Brcc3 Phkg1 Eya4 Cfap53 Tlx1 Siglec1 ZNF764 G6pc2 Tmem238 Colec10 Tpra1
Spice1 Fchsd2 Fam98c Gbx2 ZNF646 Pthlh Ribc2 Nacc2 Eci2 Slc39a14 Tsen15 Ccdc146 Asb17 Krt26 Gjb3 Cox11 Tas1r3 Itga9 Star Parva Trex2 Dis3l Dis3 Trnau1ap Septin14
Rarres1

Down-regulated or lower (300):
1700024G13Rik, Abca12, Abcb4, Dcc, Ablim3, Adcy6, Adgrf1, Agmo, Agr2, Alpk3, Ang, Ankrd44, Dao, Aqr, Atp6v1e2, Avl9, Bbs1, Bex4, Bpifa3, Bpifb2, Brip1, C10ORF71, C11ORF85, C11ORF91, C11ORF94,
C12ORF56, C12ORF57, C14ORF119, C16ORF78, C1ORF50, C1qtnf2, C1qtnf6, C2cd4a, C2ORF88, C3ORF52, C4ORF36, C6ORF15, C7ORF25, C8ORF76, C9ORF135, Cabyr, Card6, Casp2, Catsperg2, Cby1, Ccdc17, Ccdc18, Ccr6, Cdc42ep4, Cel,
Cga, Cgref1, Cimip2b, CLEC18B, Col18a1, Commd2, Cpa3, Cpne5, Crip1, Crybb2, Csf2ra, Csnk2a2, Cul4b, Cwc22, CXORF65, CXORF66, Cyb5r4, Cpn1, Cyp17a1, Cyp7b1, Dapp1, Dctn4, Ddx19a, Dedd2, Depdc7,
Dmbt1, Dmrta1, Dnaaf19, Dpep2, Ebi3, Edc4, Eef1b2, Eml6, Enoph1, Epsti1, Esf1, Fam181b, Fam76a, Fam81b, Fancb, Fancl, Farp2, Fbxo17, Fbxw4, Fcgr2b, Ferry3, Flrt1, Fmnl3, Fosb, Foxg1,
Foxp4, Ftmt, Fxyd1, Garin1b, Garin5b, Gemin4, Gnpnat1, Gpr142, Gpr160, Gpr179, Gpr55, Gstm1, Gsto2, Gsx2, Gtf3a, Gucy1b1, Hoxa6, Hoxb1, Hyal4, Id2, Ifne, Irf6, Kcnh6, Kctd19, Kctd21,
Kif2c, Klf6, Klhdc8b, Klrb1, Kprp, Krt40, Lamc2, Lamp3, Lars2, Lcn10, Lcn6, Lgsn, Lhfpl1, LOC101929327, Lrrc15, Lrrc36, Lrrc3b, Lrrc8d, Lsr, Lyg2, Lzic, Mad2l1, Magt1, Matn4, Mcfd2,
Mdfi, Mical1, Mn1, Morn1, Mov10l1, Mpzl3, MRGPRX4, Mtch1, Mttp, Myo3b, Nags, Nod2, Npas2, Nrarp, Nt5c2, Nt5dc3, Ntsr2, Nubp2, Nupr1, Oit3, Opn3, Or10q1, Or11h6, Or4m1, Or51d1,
Or56a4, Osgep, Oxgr1, Pcca, Pdcl2, Pdyn, Phf13, Pkd1l2, Pkn2, Pkp4, Pla1a, Plekhm3, Plpp2, Pnma2, Poldip3, Popdc1, Pprc1, Prox1, Prph2, Prrc1, Psmb10, Psme3ip1, Ptgs2, Ptprn2, Ptpru,
Ptx3, Pyroxd2, Qprt, Raver1, Rbm4b, Rd3, Rdh10, Rem1, Rfx2, Rgl3, Rgs8, Rhbdl1, Rhoc, Zfp36, Rnf186, Rnf2, Rpl30, RSPH3, Sap30bp, Scgb3a2, Scn7a, Sec31b, Sestd1, Sh2d1a, Sh3yl1,
Shisa2, Sim1, Slc10a5, Slc12a7, Slc1a3, Slc1a5, Slc1a7, Gda, Slc25a35, Slc25a38, Slc2a13, Slc30a1, Slc35f1, Slc44a5, Slc4a1ap, Slc5a12, Slc5a8, Smc1b, Smurf2, Sntg2, Snx31, Spn, Srsf9, Ssr4, Stoml3,
Stx11, Stx5a, Suclg2, Sult1c2, Syce1, Syce3, Syt9, T, Taar9, Taf1, Tapbpl, TAS2R16, Tbc1d21, Tfap2d, Themis, Thsd4, Tlcd2, Tmem179b, Tmem200a, Tmem220, Tmem74, Tmem95, Tnfaip8l1, Tnfsf15, Tnfsf4,
Toe1, Tollip, Tpd52, Trim27, Trmt9b, Txnrd2, Ugt2a2, Unc5d, Utp18, Utp4, Uxt, Wdpcp, Wiz, Wt1, Xkr5, Zbtb5, Zbtb8b, Zfp207, Zic4, Zic5, ZNF25, ZNF286A, ZNF790, Zw10, Zxdc
